Abnormal peripheral nerve morphology by anatomical site
Homo sapiens, Human Phenotype Ontology gene annotations

Abnormal morphology of a specific peripheral nerve

Identifier: HP:0045010
Parent terms: is a Abnormal peripheral nervous system morphology
Child terms with annotated genes: Abnormal great auricular nerve morphology (1); Abnormal lingual nerve morphology (1)

Genes with this phenotype in their diseases (2):
- DHH (desert hedgehog signaling molecule): 46,XY gonadal dysgenesis-motor and sensory neuropathy syndrome (ORPHA:168563, very frequent)
- FLVCR1 (FLVCR choline and heme transporter 1): Posterior column ataxia-retinitis pigmentosa syndrome (ORPHA:88628, frequent)

Further genes annotated to more specific terms (2):
DKK1, SH3TC2
